Regulator (lncRNA or gene): RELA (RELA proto-oncogene, NF-kB subunit)
Species: Homo sapiens
Database: LncTarD

Positively regulated targets (1):
- PICSAR (P38 inhibited cutaneous squamous cell carcinoma associated lincRNA): Pancreatic ductal adenocarcinoma, transcriptional regulation, cell growth(+);cancer progression(+); PMID 32364285
